GO term: peptidyl-prolyl cis-trans isomerase activity
Species: Escherichia coli K-12
Database: Gene Ontology annotations
Description: Catalysis of the reaction: peptidyl-proline (omega=180) = peptidyl-proline (omega=0).
Identifier: GO:0003755
Synonyms: cis-trans proline isomerase activity
Parent terms: is a cis-trans isomerase activity; is a catalytic activity, acting on a protein
Aspect: molecular function
Evidence codes: EXP inferred from experiment; IBA biological aspect of ancestor; IDA direct assay; IEA electronic annotation; IMP mutant phenotype

Genes annotated directly (10):
- fklB (peptidyl-prolyl cis-trans isomerase FklB): enables, IDA PMID:8703024; IEA; IBA
- fkpA (peptidyl-prolyl cis-trans isomerase/OMP chaperone FkpA): enables, IDA PMID:10748201; IEA; IBA
- fkpB (peptidyl-prolyl cis-trans isomerase FkpB): enables, IDA PMID:9188461; IEA; IBA
- ppiA (peptidyl-prolyl cis-trans isomerase A): enables, IDA PMID:2190212; IEA; IBA
- ppiB (peptidyl-prolyl cis-trans isomerase B): enables, EXP PMID:1606970; IDA PMID:2007139; IEA; IBA
- ppiC (peptidyl-prolyl cis-trans isomerase C): enables, IDA PMID:8163020; IEA; IBA
- ppiD (periplasmic folding chaperone): enables, IEA
- slyD (FKBP-type peptidyl-prolyl cis-trans isomerase SlyD): enables, IMP PMID:17720786; IDA PMID:9188461; IEA; IBA
- surA (chaperone SurA): enables, IDA PMID:8985185; IEA; IBA
- tig (trigger factor): enables, IDA PMID:7588623; IDA PMID:8633085; IEA; IBA
